microRNA set: GO0046914 transition metal ion binding
Species: Mus musculus
Database: miEAA, miRWalk GO mature

microRNAs (11):
mmu-miR-135a-5p, mmu-miR-15a-5p, mmu-miR-16-5p, mmu-miR-17-5p, mmu-miR-181a-5p, mmu-miR-20a-5p, mmu-miR-223-3p, mmu-miR-301b-3p, mmu-miR-34b-5p, mmu-miR-541-5p, mmu-miR-7b-5p
